Organism: Danio rerio
Source: Alliance of Genome Resources curated wild-type expression
Aspect: zebrafish anatomy

Genes expressed here (16):
- agr1 (anterior gradient 1): (Blastula:Sphere, RNA in situ) PMID:25630240
- aplnra (apelin receptor a): (Blastula:Dome, RNA in situ) PMID:17085078
- cldne (claudin e): (Blastula:Dome, RNA in situ) PMID:20014098
- eif4g2a (eukaryotic translation initiation factor 4, gamma 2a): (Blastula:Dome, RNA in situ) PMID:26700682
- fgf17 (fibroblast growth factor 17): (Blastula:Dome, RNA in situ); (Blastula:30%-epiboly, RNA in situ); 1 more
- fgf8a (fibroblast growth factor 8a): (Blastula:Dome, RNA in situ); (Blastula:30%-epiboly, RNA in situ); 1 more
- foxi1 (forkhead box i1): (Blastula:Sphere, RNA in situ); (Blastula:Dome, RNA in situ); 1 more
- grhl3 (grainyhead like transcription factor 3): (Blastula:Sphere, RNA in situ) PMID:29242584
- klf17 (KLF transcription factor 17): (Blastula:Sphere, RNA in situ) PMID:24211655
- mapk1 (mitogen-activated protein kinase 1): (Blastula:Oblong, RNA in situ) PMID:18514184; (Blastula:Sphere, RNA in situ) PMID:18514184; 1 more
- mapk3 (mitogen-activated protein kinase 3): (Blastula:Oblong, RNA in situ) PMID:18514184; (Blastula:Sphere, RNA in situ) PMID:18514184; 1 more
- mex3b (mex-3 RNA binding family member B): (Blastula:Dome, RNA in situ) PMID:26700682
- sox19a (SRY-box transcription factor 19a): (Blastula:Dome, RNA in situ) PMID:26700682
- tjp3 (tight junction protein 3): (Cleavage:64-cell, immunohistochemistry) PMID:18275946
- trim46a (tripartite motif containing 46a): (Blastula:Sphere, RNA in situ) PMID:33717417
- ved (ventrally expressed dharma/bozozok antagonist): (Blastula:30%-epiboly, RNA in situ); (Blastula:Dome, RNA in situ); 1 more

Structure: superficial blastomere
Cells (completely cleaved), located at the surface of the blastodisc, above the deep blastomeres.
Identifier: ZFA:0001484
Synonyms: superficial blastomeres
Parent terms: is a blastomere
